kinetochore assembly (GO:0051382)
Drosophila melanogaster, FlyEnrichr library GO Biological Process GeneRIF

Set type: genes linked to the term through PubMed papers that mention both

Genes (13):
chm, cid, cmet, His2Av, Mps1, Ndc80, polo, Pp1-87B, rod, sds22, Spc105R, ssp2, wac
